MP_DECREASED_PRESACRAL_VERTEBRAE_NUMBER
Mus musculus, MSigDB 2026.2.Mm, Mammalian Phenotype Ontology

reduced number of the vertebrae anterior to the sacrum

Exact source: MP:0000461

Members (45):
- Nrarp (Notch-regulated ankyrin repeat protein)
- Zc3hc1 (zinc finger, C3HC type 1)
- Wnt7a (WNT family member 7A)
- Nacc1 (nucleus accumbens associated 1, BEN and BTB (POZ) domain containing)
- Akap9 (A kinase anchor protein 9)
- Kmt5b (lysine methyltransferase 5B)
- Kat2a (K(lysine) acetyltransferase 2A)
- Kat6a (K(lysine) acetyltransferase 6A)
- Noto (notochord homeobox)
- Hotair (HOX transcript antisense RNA (non-protein coding))
- Fst (follistatin)
- Brdt (bromodomain, testis-specific)
- Asxl1 (ASXL transcriptional regulator 1)
- Phf20 (PHD finger protein 20)
- Psip1 (PC4 and SFRS1 interacting protein 1)
- Mllt3 (myeloid/lymphoid or mixed-lineage leukemia; translocated to, 3)
- Dll1 (delta like canonical Notch ligand 1)
- Polr1e (polymerase (RNA) I polypeptide E)
- Chtop (chromatin target of PRMT1)
- Atpaf2 (ATP synthase mitochondrial F1 complex assembly factor 2)
- Lasp1 (LIM and SH3 protein 1)
- Dusp4 (dual specificity phosphatase 4)
- T (brachyury, T-box transcription factor T)
- Wnt3a (WNT family member 3A)
- Efna1 (ephrin A1)
- Sf3b4 (splicing factor 3b, subunit 4)
- Cert1 (ceramide transporter 1)
- Lfng (LFNG O-fucosylpeptide 3-beta-N-acetylglucosaminyltransferase)
- Wbp11 (WW domain binding protein 11)
- Arl4d (ADP-ribosylation factor-like 4D)
- Mta1 (metastasis associated 1)
- Spns2 (SPNS lysolipid transporter 2, sphingosine-1-phosphate)
- Chd7 (chromodomain helicase DNA binding protein 7)
- Gsk3a (glycogen synthase kinase 3 alpha)
- Hoxd11 (homeobox D11)
- Fgfr1 (fibroblast growth factor receptor 1)
- Ppp5c (protein phosphatase 5, catalytic subunit)
- Bmp7 (bone morphogenetic protein 7)
- Stx8 (syntaxin 8)
- Pik3cb (phosphatidylinositol-4,5-bisphosphate 3-kinase catalytic subunit beta)
- Vrtn (vertebrae development associated)
- Usp42 (ubiquitin specific peptidase 42)
- Dscc1 (DNA replication and sister chromatid cohesion 1)
- Cir1
- Sgo1 (shugoshin 1)
